# WAY-604429

Organism: Homo sapiens
Source: Probes & Drugs

Targets (4):
- ALDH1A1 (aldehyde dehydrogenase 1 family member A1): biochemical pActivity 4.4
- HSD11B1 (hydroxysteroid 11-beta dehydrogenase 1): cellular pActivity 7.24
- HSD11B2 (hydroxysteroid 11-beta dehydrogenase 2): biochemical pActivity 5.05
- RORC (RAR related orphan receptor C): biochemical pActivity 5.5
